# embryonic organ morphogenesis (GO:0048562)

Organism: Caenorhabditis elegans
Source: WormEnrichr library GO Biological Process AutoRIF Predicted zscore
Set type: genes predicted for the term from their co-expression with genes already linked to it

Genes (200):
aat-3, acy-1, acy-3, aex-3, agr-1, ajm-1, alg-1, apa-2, apl-1, asd-2, ast-1, atf-2, atgp-1, B0198.3, B0393.5, bam-2, blmp-1, bug-1, C02B10.3, C08G9.2, C11E4.6, C29H12.6, C35E7.4, C44H9.7, cdh-1,
cdh-3, cdh-9, ceh-6, cest-17, che-2, che-3, chts-1, clc-6, clc-8, col-76, crb-1, cutl-26, cutl-28, daf-19, ddr-1, ddr-2, deb-1, dep-1, dex-1, dgn-1, dip-2, dlg-1, dma-1, dys-1, ebax-1,
efn-2, egl-19, egl-30, egl-44, egl-46, ephx-1, eri-12, exc-5, exc-7, F07A5.4, F10G8.8, F11D5.1, F13E9.11, F14B4.1, F14B8.5, F25F8.1, F26F12.3, F28E10.1, F33G12.6, F42C5.9, F43B10.1, F47G4.4, F53B3.3, F53B3.5, F54E4.3,
fln-2, fmi-1, fmil-1, frm-2, frm-3, ftt-2, gid-2, gldi-7, gldi-9, gly-6, gogo-1, grdn-1, hbl-1, hlb-1, hum-4, ifa-3, igcm-1, ikb-1, inx-1, inx-12, inx-13, inx-5, jac-1, jmjd-3.1, jph-1,
K09F5.6, K10D3.4, kin-29, klc-2, lad-2, ldb-1, let-526, lin-17, lin-59, lntl-1, lrch-1, ltd-1, madd-2, magi-1, max-1, mig-10, mig-6, miz-1, myrf-2, nab-1, ncam-1, ncx-3, nep-16, nlr-1, nsy-4,
osg-1, plx-2, prmn-1, ptp-1, ptp-3, ptr-25, R03H10.2, rga-2, rhgf-2, rig-1, rig-3, rpm-1, rrc-1, rsf-1, scd-1, sdn-1, sdpn-1, set-19, shn-1, slo-1, sma-9, smp-1, snf-1, spc-1, spv-1,
stn-2, sup-12, sup-37, swip-10, syd-1, syd-2, syd-9, syg-1, syg-2, T13H5.1, T14B1.1, T19C4.1, T28D6.4, tag-278, tbc-7, tln-1, tmc-2, tmem-24, tns-1, toca-1, tsp-17, ttbk-7, ttx-1, ttyh-1, twf-2,
uig-1, unc-112, unc-115, unc-14, unc-3, unc-44, unc-53, unc-6, unc-70, unc-73, unc-82, unc-83, vab-3, W01C8.5, W03G11.4, W06H8.6, wdr-62, Y43F8C.3, Y64G10A.7, Y67D8C.9, zag-1, zfh-2, zfp-1, ZK287.1, zoo-1
